resistance to chemicals: decreased (5-oxoproline)
Saccharomyces cerevisiae S288C, Saccharomyces Genome Database phenotype annotations

Parent terms: is a resistance to chemicals: decreased

Genes whose perturbation gives this phenotype (23):
- IME2 (protein kinase IME2): null, classical genetics, increased sensitivity to 5-OP in the S/T protein kinase meiotic regulator null mutant compared to wt PMID:42456128
- TBF1 (Tbf1p): null, classical genetics, mild sensitivity to 5-OP in the null mutant compared to wt PMID:42456128
- CSI2 (Csi2p): null, classical genetics, increased sensitivity to 5-OP in this null mutant of a protein of unknown function compared to wt PMID:42456128
- SWE1 (tyrosine protein kinase SWE1): null, classical genetics, increased sensitivity to 5-OP in the protein kinase null mutant compared to wt PMID:42456128
- OSI1 (Osi1p): null, classical genetics, increased sensitivity to 5-OP in the short-chain dehydrogenase/reductase null mutant compared to wt PMID:42456128
- OXP1 (5-oxoprolinase): null, classical genetics, increased sensitivity to 5-OP in the 5-oxoprolinase null mutant compared to wt PMID:42456128
- PIM1 (ATP-dependent Lon protease PIM1): null, classical genetics, increased sensitivity to 5-OP in the ATP-dependent lon protease null mutant compared to wt PMID:42456128
- PNS1 (Pns1p): null, classical genetics, increased sensitivity to 5-OP in the null mutant of this membrane protein of unknown function compar PMID:42456128
- KDX1 (putative protein kinase KDX1): null, classical genetics, increased sensitivity to 5-OP in the protein kinase null mutant compared to wt PMID:42456128
- HMT1 (protein-arginine omega-N methyltransferase HMT1): null, classical genetics, increased sensitivity to 5-OP in this SAM-dependent methyltransferase null mutant compared to wt PMID:42456128
- SNQ2 (ATP-binding cassette transporter SNQ2): null, classical genetics, increased sensitivity to 5-OP in the efflux transporter null mutant compared to wt PMID:42456128
- WSC2 (Wsc2p): null, classical genetics, increased sensitivity to 5-OP in the null mutant of this transmembrane signaling receptor compared t PMID:42456128
- AAH1 (adenine deaminase): null, classical genetics, increased sensitivity to 5-OP in the adenine deaminase null mutant compared to wt PMID:42456128
- PRM10 (pheromone-regulated protein PRM10): null, classical genetics, increased sensitivity to 5-OP in this pheromone regulated membrane protein null mutant compared to w PMID:42456128
- FLC2 (flavin adenine dinucleotide transporter FLC2): null, classical genetics, increased sensitivity to 5-OP in the null mutant of this FAD transmembrane transporter compared to w PMID:42456128
- FEX2 (fluoride transporter): null, classical genetics, increased sensitivity to 5-OP in the efflux transporter null mutant compared to wt PMID:42456128
- PDR5 (ATP-binding cassette multidrug transporter PDR5): null, classical genetics, increased sensitivity to 5-OP in the efflux transporter null mutant compared to wt PMID:42456128
- PHM7 (Phm7p): null, classical genetics, increased sensitivity to 5-OP in this null mutant of a protein of unknown function compared to wt PMID:42456128
- YHR033W (putative glutamate 5-kinase): null, classical genetics, increased sensitivity to 5-OP in the putative glutamate 5-kinase null mutant compared to wt PMID:42456128
- ERC1 (Erc1p): null, classical genetics, increased sensitivity to 5-OP in the MOP exporter null mutant compared to wt PMID:42456128
- INA1 (Ina1p): null, classical genetics, increased sensitivity to 5-OP in the null mutant of this membrane protein of unknown function compar PMID:42456128
- SKN7 (kinase-regulated stress-responsive transcription factor SKN7): null, classical genetics, increased sensitivity to 5-OP in this transcription factor null mutant compared to wt PMID:42456128
- ELG1 (Elg1p): null, classical genetics, mild sensitivity to 5-OP in the null mutant compared to wt PMID:42456128
